DNAJC3-AS1
Homo sapiens, miEAA, NPInter mature

microRNAs (11):
hsa-miR-212-5p hsa-miR-5688 hsa-miR-495-3p hsa-miR-144-3p hsa-miR-149-3p hsa-miR-532-3p hsa-miR-582-3p hsa-miR-106a-3p hsa-miR-3064-3p hsa-miR-9-5p hsa-miR-6504-3p
